Gene list: xage1b
Species: Homo sapiens
Database: Harmonizome dataset GeneRIF Biological Term Annotations
Description: X antigen family, member 1B. This gene is a member of the XAGE subfamily, which belongs to the GAGE family. The GAGE genes are expressed in a variety of tumors and in some fetal and reproductive tissues. This gene is strongly expressed in Ewing's sarcoma, alveolar rhabdomyosarcoma and normal testis. The protein encoded by this gene contains a nuclear localization signal and shares a sequence similarity with other GAGE/PAGE proteins. Because of the expression pattern and the sequence similarity, this protein also belongs to a family of CT (cancer-testis) antigens. Alternative splicing of this gene, in addition to alternative transcription start sites, results in multiple transcript variants. [provided by RefSeq, Jan 2010] (NCBI Entrez Gene Database, 653220)
Set type: biological term
Association: gene-biological term associations from literature-supported statements describing functions of genes
Measurement: association by literature curation

Genes (1):
XAGE1B
